tertiary pigment cell
Drosophila melanogaster, FlyBase phenotype annotations (phenotypic class, or the anatomical structure affected)

Interommatidial pigment cell that lies between the vertices of adjacent ommatidia. Except at the margins of the eye, vertices alternate between those with tertiary pigment cells and those with bristles. Vertices at the margins all have tertiary pigment cells. These cells contain the red screening pigment pteridine, as well as ommochrome granules. Together with secondary pigment cells, it secretes the lens between the facets.

Identifier: FBbt:00004233
Parent terms: is a pigment cell; is a interommatidial cell
Child terms with annotated genes: tertiary pigment cell pigment granule (4)

Genes whose perturbation gives this phenotype (45):
- Su(rst)C134: Su(rst)C134<C134> (ectopic) PMID:10978286
- Su(rst)E290: Su(rst)E290<E290> (ectopic) PMID:10978286
- put (punt): put<10460> (pupal stage P7) PMID:17428827
- nmo (nemo): nmo<adk2> (ectopic) PMID:12385750; nmo<adk1> (ectopic) PMID:12385750
- lz (lozenge): lz<ts1> (heat sensitive) PMID:15879554
- Vang (Van Gogh): Vang<stbm-6> PMID:9463361
- Mad (Mothers against dpp): Mad<12> (pupal stage P7, somatic clone) PMID:17428827
- lace (lace): lace<k05305> PMID:10490662; lace<2> PMID:10490662
- Cbl (Cbl proto-oncogene): Cbl<K26> (somatic clone) PMID:18197257
- Su(rst)B188 (Su(rst)B188): Su(rst)B188<B188> (ectopic) PMID:10978286
- E(rst)H74: E(rst)H74<H74> (ectopic) PMID:10978286
- Cyt-c-d (Cytochrome c distal): Cyt-c-d<Z21091> PMID:16906130; Cyt-c-d<Ex-6C> PMID:16906130; Cyt-c-d<EP2049> PMID:16906130; 2 more
- Pten (Phosphatase and tensin homolog): Pten<2L100> (P-stage) PMID:38640926; Pten<3> (P-stage) PMID:38640926; Pten<c494> (P-stage) PMID:38640926
- Myt1 (Myt1): Myt1<GMR.PP> PMID:12072468
- E(rst)K166 (E(rst)K166): E(rst)K166<K166> (ectopic) PMID:10978286
- Nos (Nitric oxide synthase): Nos<4.GMR.Tag:FLAG> PMID:15256486
- E(rst)B94 (E(rst)B94): E(rst)B94<B94> (ectopic) PMID:10978286
- N (Notch): N<l1N-ts1> (increased number, heat sensitive) PMID:11324581; N<fa-g62> (precursor) PMID:9584131; N<FLN.UAS> PMID:19027066
- Ras85D (Ras oncogene at 85D): Ras85D<V12.hs> (heat sensitive) PMID:10200472; Ras85D<V12.hs> (precursor) PMID:9584131
- ago (archipelago): ago<3> (ectopic, somatic clone) PMID:11565033
- E(rst)B50: E(rst)B50<B189> (ectopic) PMID:10978286
- crb (crumbs): crb<11A22> (somatic clone) PMID:11850625; crb<S87-2> (somatic clone) PMID:11850625
- cln (clown): cln<SF3-2> (ectopic) PMID:10747059
- msk (moleskin): msk<5> (somatic clone) PMID:17110483
- p120ctn (p120 catenin): p120ctn<308> (increased number) PMID:18166433
- alph (alphabet): alph<S-331> (increased number) PMID:16600208
- Mod(rst)E188: Mod(rst)E188<E188> (ectopic) PMID:10978286
- E(rst)D61: E(rst)D61<H111> (ectopic) PMID:10978286
- dsh (dishevelled): dsh<3> (somatic clone) PMID:16914498
- E(rst)B203: E(rst)B203<B203> (ectopic) PMID:10978286; E(rst)B203<B203> PMID:10978286
- esg (escargot): esg<G66> (somatic clone) PMID:16914498
- Su(rst)B52: Su(rst)B52<B52> (ectopic) PMID:10978286
- Delta (delta): Delta<6B> (heat sensitive) PMID:7619731; Delta<RF> (heat sensitive) PMID:7619731
- aos (argos): aos<hs.PF> (heat sensitive) PMID:7925030
- Su(rst)C94: Su(rst)C94<C94> (ectopic) PMID:10978286
- dpp (decapentaplegic): dpp<e90> (pupal stage P7, heat sensitive) PMID:17428827
- RasGAP1 (Ras GTPase activating protein 1): RasGAP1<mip-w+> PMID:1610563
- DCTN1-p150 (Dynactin 1, p150 subunit): DCTN1-p150<Gl-1> PMID:9108366
- arr (arrow): arr<2> (somatic clone) PMID:16914498
- mys (myospheroid): mys<1> (P-stage, cell autonomous, somatic clone) PMID:39226305
- pyd (polychaetoid): pyd<tex1> (pupal stage, increased number) PMID:18423436; pyd<hs.PT> (pupal stage, increased number) PMID:18423436
- Rho1 (Rho1): Rho1<GMR.PH> PMID:7835340; Rho1<GMR.PH> PMID:11744702
- Mod(rst)K35: Mod(rst)K35<K35> (ectopic) PMID:10978286
- Chc (Clathrin heavy chain): Chc<4> PMID:19027066; Chc<4> (pupal stage) PMID:19027066
- rst (roughest): rst<D> PMID:12782271; rst<D>

Further genes annotated to more specific terms (4):
cm, rb, ca, Rab32
